Organism: Mus musculus
Source: Gene Ontology annotations
Aspect: molecular function
Evidence codes: IBA biological aspect of ancestor; IEA electronic annotation; ISO sequence orthology

Genes annotated directly (1):
- Pfas: enables, IEA; IBA; ISO; ISO (part of 'de novo' AMP biosynthetic process) PMID:27590927; 3 more

GO term: phosphoribosylformylglycinamidine synthase activity
Catalysis of the reaction: N(2)-formyl-N(1)-(5-phospho-D-ribosyl)glycinamide + L-glutamine + ATP + H2O = 2-(formamido)-N(1)-(5-phospho-D-ribosyl)acetamidine + L-glutamate + ADP + 2 H+ + phosphate.
Identifier: GO:0004642
Parent terms: is a carbon-nitrogen ligase activity, with glutamine as amido-N-donor
